DN1 neuron
Drosophila melanogaster, Alliance of Genome Resources curated wild-type expression

DN (dorsal Period-expressing neuron of adult brain) whose cell body is located dorsal to the projections of the s-LNv Pdf neurons (FBbt:00003764). There are about 17 of these per cluster.

Identifier: FBbt:00003629
Synonyms: adult dorsal neuron 1; adult dorsal neuron-1; DN1
Parent terms: is a adult DN period neuron
Child terms with annotated genes: DN1a neuron (9); DN1p neuron (12)

Genes expressed here (19):
- Atx2 (Ataxin-2): (adult stage, immunohistochemistry) PMID:23687048
- Clk (Clock): (pharate adult stage P11, in situ reporter) PMID:26041931; (pharate adult stage P15(ii), in situ reporter) PMID:26041931; 18 more
- cry (cryptochrome): (adult stage, in situ reporter) PMID:28781048; (adult stage, in situ reporter) PMID:17099895; 2 more
- cwo (clockwork orange): (adult stage, in situ reporter) PMID:18375860
- cyc (cycle): (adult stage, in situ reporter) PMID:26041931
- Dad (Daughters against dpp): (adult stage, in situ reporter) PMID:24339749
- Dh31 (Diuretic hormone 31): (adult stage, immunohistochemistry) PMID:25455031; (adult stage, in situ reporter) PMID:25455031
- dysc (dyschronic): (adult stage, in situ reporter) PMID:22532808
- FMRFa (FMRFamide): (adult stage, in situ reporter) PMID:16856134
- Mef2 (Myocyte enhancer factor 2): (adult stage, immunohistochemistry) PMID:20427646
- nmo (nemo): (adult stage, in situ reporter) PMID:21514156
- Pdfr (Pigment-dispersing factor receptor): (adult stage, in situ reporter); (adult stage, immunohistochemistry) PMID:16242402; 5 more
- Pdp1 (PAR-domain protein 1): (adult stage, immunohistochemistry) PMID:16407545
- per (period): (adult stage, immunohistochemistry) PMID:11264660; (adult stage, in situ reporter) PMID:10842219; 5 more
- Rh7 (Rhodopsin 7): (adult stage, immunohistochemistry) PMID:28489826
- tim (timeless): (adult stage, in situ reporter) PMID:10842219; (adult stage, immunohistochemistry) PMID:16856134; 1 more
- TrpA1 (Transient receptor potential cation channel A1): (adult stage, in situ reporter) PMID:24367706; (adult stage, in situ reporter) PMID:23595730
- VGlut (Vesicular glutamate transporter): (adult stage, in situ reporter) PMID:27479324
- wake (wide awake): (adult stage, in situ reporter) PMID:24631345

Further genes annotated to more specific terms (7):
- AstC (Allatostatin C)
- CCHa1 (CCHamide-1)
- CNMa (CNMamide)
- Gfrl (Glial cell line-derived neurotrophic family receptor-like)
- gl (glass)
- nAChRalpha5 (nicotinic Acetylcholine Receptor alpha5)
- Nplp1 (Neuropeptide-like precursor 1)
